# BEM2

Organism: Saccharomyces cerevisiae
Source: Enrichr library PPI Hub Proteins
Set type: proteins that physically interact with the named protein or belong to its complex
Resource: http://amp.pharm.mssm.edu/X2K

Genes (153):
RPS24A RPS20 EMG1 LGE1 VPS35 RPS0A ASC1 RAI1 RSM10 LTE1 PAK1 CKA2 RPS8A SIT4 RPS17A MRD1 IMP3 APJ1 MRPL16 PAC10 RPS28B TEF1 VPS29 MRPS28 BUD14
ECM16 SRP54 PSY2 RSM23 KRR1 RPL20A PFK2 SSA2 RTS1 SSA1 RPS5 RPM2 RPS19A FKS1 PSY4 YDJ1 TRM3 MRP21 UTP20 RSM22 SHP1 EHD3 TSR1 ENP1 TDH3
CDC48 SSN3 CPR1 IMP4 RPS18A GIM3 RSM27 RRP12 AMN1 SPT4 RPS7B VMA2 HRR25 HSP82 HSC82 SCP160 MRP4 RPS7A DIP2 ALK2 MAK5 RSM19 NOB1 SSB2 SOF1
RPS10B PWP2 IKI3 SSE1 AHA1 RIO2 RSM25 RPS21A PSD2 CDC25 MRPS18 DIM1 RAT1 SSZ1 MRP17 RPS10A RPS17B CIC1 SBP1 MRP13 RPS4A FPR2 PHO23 RPS14A CEG1
KRI1 RPS11A SQS1 MRP1 LTV1 RPS3 HTA2 KEL1 NOP14 RPS9B TWF1 GCN2 UBP10 PUS7 SDP1 RPS13 UTP22 RCL1 SAP185 ACC1 RPS22B NOP2 NOC4 RSM26 PNO1
BMS1 MPP10 SSB1 SPT5 RPL8B RPL11A CKB1 RBG1 SRP72 RPL30 RPS9A KRE33 DBP2 MRPS5 SNF2 RGA2 RAD59 UTP6 HSP42 PPH3 ZUO1 SWA2 RPS14B RPL31A MRP51
SLX9 RPS22A RPP0
